Organism: Homo sapiens
Source: Harmonizome dataset GO Molecular Function Annotations 2025
Set type: molecular function
Association: gene-molecular function associations from curated gene annotations
Measurement: association by literature curation

Genes (10):
BRSK1, BRSK2, CSNK1D, GSK3B, MARK1, MARK2, MARK3, MARK4, TTBK1, TTBK2

Set: tau-protein kinase activity
Catalysis of the reaction: ATP + tau-protein = ADP + O-phospho-tau-protein. (Gene Ontology, GO_0050321)
Link: http://amigo.geneontology.org/amigo/term/GO:0050321
